Organism: Xenopus laevis
Source: Alliance of Genome Resources disease annotations
Evidence codes: IEA electronic annotation

Associated genes (2):
- large1.L (LARGE xylosyl- and glucuronyltransferase 1 L homeolog): implicated via orthology, IEA based on LARGE1 (Hsa)
- large1.S (LARGE xylosyl- and glucuronyltransferase 1 S homeolog): implicated via orthology, IEA based on LARGE1 (Hsa)

Disease: congenital muscular dystrophy-dystroglycanopathy type A6
A congenital muscular dystrophy-dystroglycanopathy type A that has material basis in homozygous or compound heterozygous mutation in LARGE on 22q12.3.
Identifier: DOID:0111242
Synonyms: congenital muscular dystrophy-dystroglycanopathy with brain and eye anomalies type A6; MDDGA6; muscular dystrophy-dystroglycanopathy (congenital with brain and eye anomalies), type A, 6; Walker-Warburg syndrome or muscle-eye-brain disease, LARGE-related
Parent terms: is a congenital muscular dystrophy-dystroglycanopathy type A
